Gene list: HLC1
Species: Homo sapiens
Database: Harmonizome dataset CCLE Cell Line Gene Expression Profiles
Description: A immortal human cell line cell that has the characteristics: Lung adenocarcinoma (Cell Line Ontology, CLO_0050024)
Set type: cell line
Association: gene-cell line associations by differential expression of gene across cell lines
Measurement: gene expression by microarray

High expression (351):
SPARCL1, SCGB3A2, P2RY12, CRYBA1, SLC45A1, DENND2A, LOC339593, CX3CL1, ABCA8, HDC, REPS2, CTSV, RFX4, NPTX2, SLC2A8, CYTH1, ZNF436, CEL, SRGAP1, ADSS2, CHST7, ANKRA2, SPINK5, SSC4D, GLRB,
FAM174A, ALDH8A1, AFG1L, TMEM67, FGFR2, TRIM7, CHRNA9, KCTD4, DOCK6, NRBF2, CEP20, CD109, CAST, HCRTR2, PPTC7, CAMK2D, NTRK2, FGF10, DTNB, MAP1LC3B, ITGAD, FAAP100, RAD51D, SLC9A1, THAP3,
RABEPK, SNX3, PLLP, UTP15, PRKACB, SPMIP3, GOLGA1, CASC2, FAM181A, DSC1, CPA6, DLGAP1, VIT, CALB1, ARL2BP, PCSK1N, SDSL, COMMD1, CAPS2, ANKRD50, VPS37B, SEMA3D, ABCC1, MREG, ADCK2,
ALDH7A1, MIF4GD, EXOSC7, EEIG1, DNASE1L3, ABCA13, TUBD1, BCL10, LOC100129034, STAG3L4, LYRM9, FZD1, DSG3, EPHA5, MERTK, CXorf58, RAB39B, C1orf53, FAM120AOS, HSPA9, UROS, DNMBP, NEDD9, HAS3, PC,
RASSF9, LOC284837, AGFG1, TRIM65, GGT5, PEX10, C11orf86, EXOSC2, TRIML2, PTHLH, GLIS3-AS1, LINC00525, CEP104, PDAP1, ADGRL3, DIPK1A, SCG2, KRR1, SEMA3C, OLA1, RBBP8, SCNN1D, SPATA1, RNF135, ZNF541,
CCDC91, ATP6V0A1, SPIDR, FAM9C, OPRM1, NCAM2, TCTN1, CATSPERE, APOO, SLC26A11, PDP1, RIBC1, MAML1, ABCG1, C1orf52, GPM6A, LAMC3, KLHL5, MINDY1, BTG1, STAT3, ASNS, SOX2, FKTN, MMP10,
ESRG, LRRFIP2, PSMA5, ST7L, NTS, MID2, NPPC, QSOX2, SLC36A1, POM121L9P, CASTOR3P, TGFBR3, XPA, ZNF425, PIK3CD, TNC, MRPL24, MTUS1, SNCA, PHKA1, ZXDB, LY6H, SAT1, RPS6KB1, ABHD6,
PADI2, CDYL, PARK7, P3H4, LOC100506431, PRKCH, MBTPS1, CDH18, PSMC2, MMRN1, GPC4, PYCR1, TP53I13, COG1, PRND, TSPAN1, LINC01547, ARMC10, GNL3L, ALOX12B, ONECUT1, FAM120A, TMEM231, COL4A4, RXFP1,
SUSD2, SFMBT1, HTR1B, VMP1, NAB2, NCKIPSD, HEY1, PDGFB, NT5C3B, FOXE1, HDAC3, SRP68, JAG1, RAD9B, ULK1, EIF2S2, MUCL1, PACRG, ANK2, ST6GALNAC2, PRPSAP1, ERRFI1, FAXC, DESI2, WDR45B,
EIF1, EXOC7, COL17A1, PADI3, EIF2B2, RNF130, B3GALT2, KRT6A, ACSF3, THNSL2, GDPD2, C6orf15, SLC9A7, SOCS6, FHL1, ZNF777, MPP3, SEC14L4, ARSJ, SLC47A2, MCOLN3, FNDC3B, ZNF79, RASL11A, SLC22A23,
ACAD10, SLC43A2, PARS2, ELOB, PRDM13, COQ5, KLHL42, IARS1, RBBP7, PDGFRA, H6PD, RPP40, RGS20, ZNF497, DPH7, PHOSPHO1, NLN, MC4R, SIRT3, CYB5B, CDC23, MISO1, MDFIC, PCBD2, CSNK1D,
PRSS30P, TTC13, WNT3, TRPM2, CDKN2AIP, SH3PXD2A, MBTPS2, ACTR3B, FAM185A, TXNRD3, CAT, DSC2, VAX2, MAP6D1, USP36, PSAT1, HDAC5, ARAF, LRRC73, FBXO16, FOXC1, MRPL41, MOB1B, ADRA1D, PIGP,
FABP4, CYP2C8, PLA2G10, ETF1, PHPT1, CSNK1A1, POU4F3, FTSJ1, TMEM221, PTRH2, LRSAM1, SPATA2L, COPS6, ZCCHC8, UBC, SLMAP, CTU2, GATAD1, TMPRSS11D, COL4A3, MAN1B1, TMEM65, AOPEP, PRRC2B, FAT2,
SSNA1, ECPAS, TRIM2, ZER1, NSD1, P2RX4, PKD1L1-AS1, STRADA, TBC1D25, SLC4A1AP, DCAKD, NCK1, LOC100506718, TANC2, TSKS, SPRY1, NDRG4, RNF166, RASAL2, COL5A2, TRMT44, YWHAG, ZNF786, SUSD5, CBLC,
IGF1R

Low expression (197):
PPP2R5C POLL SH2D6 CNTN1 LRRC19 CHST14 SMAD4 CCDC160 MIF RDH16 GLRX FAM24A SLC2A11 GALT NPHS1 DPCD NUDT10 TMEM102 CCR2 LMOD3 SMARCB1 MEX3C NAT1 LOC100289092 ZNF442
SLC4A1 HEXA WWC3 KCNC2 A1BG-AS1 LRRCC1 SPINK4 PXDNL ARHGEF17 LY6G6F KY NTRK1 DERA STX1B RASD1 BOLA1 PDE3A PRAMEF11 LOC100506351 CHST4 COLQ HEATR4 CIMAP3 KRT79 H1-1
SNX19 PLA2G7 PROSER3 ENTPD1 TRAV10 PGCKA1 MBNL2 ACTL9 HPSE2 NMUR1 ME2 GUCA1B CFAP45 TMEM132C GAL3ST4 MGP PVALB SLC19A4P PLAA TSIX ZFP36 ACSS3 AMBP UBE2E1 PSG11
SLC51A CALM2 CDK6 LOC284648 LHFPL4 IAH1 CTSF IFT74 SLITRK4 CSRP1 PIF1 TRIM38 BAALC-AS2 CAAP1 PDZD2 SPATA31F1 ELAC1 OXR1 PACS1 YPEL4 ZNF229 APOC1P1 STEAP4 NEU4 IRF7
CNGB3 OSBPL7 EHBP1L1 PPP1R36 SUSD1 RFESD PRG3 DUOX2 PLEKHG7 TCEAL3 APBB1IP STK17B GLMP ENO2 CISH CD38 KCNK16 TUBA8 BTN3A2 MNMIP1 PUDP FUT5 REG1CP KLHDC8A MAML2
FAT3 CBR3 LMTK3 TSPAN15 VN1R5 LINC00494 ARL6IP5 GAK LOC100506271 FLT1 MARCHF10 DLG4 B3GALT5 IGLV3-1 PRAMEF12 TFAP2E CIITA TAS2R13 LOC100505797 SFXN3 ELOVL6 IER5 CHCT1 ANKRD65 STBD1
LRRC36 AMDHD2 MYH8 OLAH MAPDA PRSS37 C9orf152 HOXD-AS2 HOXB-AS3 CSF1R FUCA2 MYD88 EPS8 NDRG2 PGAM2 SPO11 ADAM6 PDE7B LHX1 BLZF1 TESK2 LINC02873 HABP2 SELE ZHX2
IL12RB2 SLC15A1 DBI ZNF747 CDH22 DDX3Y MINAR1 TCEAL8 ZNF69 CNGA1 REC8 RNF122 TEX22 MICAL2 SPICE1 CENPW IGLL3P SNHG28 TEX11 NAB1 NALCN CEACAM6
